# dicarboxylic aminoaciduria

Organism: Drosophila melanogaster
Source: Alliance of Genome Resources disease annotations
Evidence codes: IEA electronic annotation

An amino acid metabolic disorder that is characterized by an excess urinary excretion of aspartate and glutamate acidic amino acids.

Associated genes (1):
- Eaat1 (Excitatory amino acid transporter 1): implicated via orthology, IEA based on Slc1a1 (Mmu); IEA based on SLC1A1 (Hsa)

Identifier: DOID:0060650
Synonyms: DCBXA; Dicarboxylic amino aciduria; Dicarboxylicamino Aciduria; dicarboxylicaminoaciduria; Glutamate and aspartate transport defect; glutamate-aspartate transport defect
Parent terms: is a autosomal recessive disease; is a intellectual disability; is a Renal Aminoacidurias; is a amino acid metabolic disorder
